microRNA set: GO0055007 cardiac muscle cell differentiation
Species: Mus musculus
Database: miEAA, miRWalk GO mature

microRNAs (22):
- mmu-miR-124-3p
- mmu-miR-128-3p
- mmu-miR-137-3p
- mmu-miR-153-3p
- mmu-miR-17-5p
- mmu-miR-181a-5p
- mmu-miR-19b-3p
- mmu-miR-1a-3p
- mmu-miR-223-3p
- mmu-miR-24-3p
- mmu-miR-26a-5p
- mmu-miR-27b-3p
- mmu-miR-301b-3p
- mmu-miR-324-3p
- mmu-miR-34a-5p
- mmu-miR-34b-5p
- mmu-miR-362-5p
- mmu-miR-363-3p
- mmu-miR-425-5p
- mmu-miR-541-5p
- mmu-miR-7b-5p
- mmu-miR-9-5p
